Compound: STAVUDINE
Species: Homo sapiens
Database: DGIdb

Targets (13):
- CSF2 (colony stimulating factor 2): NCI
- CXCL10 (C-X-C motif chemokine ligand 10): NCI
- CYP1A2 (cytochrome P450 family 1 subfamily A member 2): DTC
- CYP2C19 (cytochrome P450 family 2 subfamily C member 19): DTC
- CYP2C9 (cytochrome P450 family 2 subfamily C member 9): DTC
- CYP2D6 (cytochrome P450 family 2 subfamily D member 6 (gene/pseudogene)): DTC
- CYP3A4 (cytochrome P450 family 3 subfamily A member 4): DTC
- DTYMK (deoxythymidylate kinase): NCI
- ERVW-4 (endogenous retrovirus group W member 4): inhibitor; ChEMBL
- HLA-B (major histocompatibility complex, class I, B): PharmGKB
- PLK1 (polo like kinase 1): DTC
- TNF (tumor necrosis factor): PharmGKB
- TNFRSF1B (TNF receptor superfamily member 1B): NCI
